BMP signaling pathway
Canis lupus familiaris, Gene Ontology annotations

The series of molecular signals initiated by the binding of a member of the BMP (bone morphogenetic protein) family to a receptor on the surface of a target cell, and ending with the regulation of a downstream cellular process, e.g. transcription.

Identifier: GO:0030509
Synonyms: BMP signalling pathway; bone morphogenetic protein signaling pathway; bone morphogenetic protein signalling pathway
Parent terms: is a transforming growth factor beta receptor superfamily signaling pathway; part of cellular response to BMP stimulus
Aspect: biological process
Evidence codes: IBA biological aspect of ancestor; IEA electronic annotation

Genes annotated directly: involved in, IBA; IEA (18):
BMP7, BMPR2, RGMB, SMAD6, SMAD4, GDF6, ACVR1, TMEM100, GDF5, BMP10, BMPR1A, GDF2, SACK1G, RGMA, BMP4, GDF7, SMAD5, HJV

Genes annotated directly: involved in, IEA (17):
ATF2 BMP2 BMP6 CHRD DDX5 DLX3 DLX5 HIVEP1 LOC102152602 NOG PDCD4 SMAD1 SMAD9 SMURF1 TGFBR3 TMEM119 USP15

Genes annotated directly: involved in, IBA (10):
- LEFTY1 (left-right determination factor 1)
- LOC119874537 (bone morphogenetic protein 8B)
- GDF3 (growth differentiation factor 3)
- A0A8I3S1A4
- A0A8I3NIL3
- SCUBE3 (signal peptide, CUB domain and EGF like domain containing 3)
- LOC490387
- SCUBE2 (signal peptide, CUB domain and EGF like domain containing 2)
- GDF1 (growth differentiation factor 1)
- SCUBE1 (signal peptide, CUB domain and EGF like domain containing 1)
